Split hand/foot malformation X-linked
Homo sapiens, Enrichr library Rare Diseases AutoRIF ARCHS4 Predictions

Set type: genes associated with a disease
Resource: https://amp.pharm.mssm.edu/geneshot/

Genes (200):
ENAH RLIG1 RAD51AP1 SYNCRIP HMMR HSDL1 CDK1 KIF15 MORF4L1 HACD3 HPRT1 NASP SRPK1 USP11 KIF20B YTHDF2 PSMA4 SGO1 CLSPN TUBA1A DPYSL5 TARDBP HAT1 PTGES3 GDAP1
CEP57 HMGB1 NUF2 NUDT11 KLHL7 CKS1B HNRNPA1 KIF14 TOP2A CALM2 CEP170 LSM5 BUB1B SMARCAD1 PTBP2 CBX5 UBE2T KIF21A ATAT1 ARHGAP11A EXOC5 TUBB UBE2V2 HDAC2 OBI1
RRM1 RAN SKA2 GNG2 OLA1 SRP9 STMN1 CCT6A PHF6 PPIL4 ECT2 U2SURP DYNC1I2 AASDHPPT HNRNPA2B1 BUB3 MKI67 RIF1 SUMO2 USP1 ZWILCH H2AZ1 CKAP5 SUB1 BCCIP
METAP2 RTN1 KIF4A USP14 CCT8 MORF4L2 PRPF40A ZNF770 FUBP1 HNRNPH3 MATR3 SNRPG CCT5 VRK1 TPR STRAP MND1 CAND1 ZNF644 FKBP3 VBP1 NUDT21 ACTL6A MAPK10 DEK
CCNB2 SOX11 SMC2 SRSF3 HNRNPDL EEF1E1 HMGB3 FEZ1 SMC3 CSE1L HLTF ESF1 DEPDC1 SP9 NRXN3 RBBP4 SKP1 SSB ATAD1 CKAP2 SPDL1 GSTA4 JPT1 DNAJA1 SMARCE1
BUB1 PAFAH1B3 PPIG HSF2 ARL6IP1 PFN2 PLS3 TMPO PARP1 FNBP1L SSBP1 NUSAP1 XRCC5 SGO2 TUBB2B PRC1 ASPM ILF2 SUMO1 SUPT16H CENPE DLX1 BTF3L4 CRMP1 INA
POLR2B PARP2 ZC3H15 CXADR THOC2 PGAP1 CDCA2 BDP1 TTK KIF23 CIP2A CHD7 PSMC6 EXO1 HNRNPR SARNP NAE1 SNRPF CBX1 WASF1 MLLT11 CCT2 RFC3 G2E3 PHIP
HTATSF1 TCERG1 CWC27 NREP POLA1 KIF11 TFAM HNRNPC MRFAP1L1 KDM5B SRRM1 ATAD5 SNRPE DLX2 SMC4 MAD2L1 YWHAQ NAP1L1 BEX3 NCAPG HPF1 JAKMIP2 TUBB2A CENPF FANCI
